Organism: Danio rerio
Source: Alliance of Genome Resources disease annotations
Evidence codes: IEA electronic annotation

Associated genes (1):
- kcnn4 (potassium intermediate/small conductance calcium-activated channel, subfamily N, member 4): implicated via orthology, IEA based on KCNN4 (Hsa)

Disease: dehydrated hereditary stomatocytosis 2
A dehydrated hereditary stomatocytosis that has material basis in heterozygous mutation in the KCNN4 gene on chromosome 19q13.31.
Identifier: DOID:0111577
Synonyms: DHS2; KCNN4-RELATED CONDITION
Parent terms: is a autosomal dominant disease; is a dehydrated hereditary stomatocytosis
